Organism: Homo sapiens
Source: Enrichr library Rummagene transcription factors
Set type: gene sets mined from supplementary tables of open-access papers
Resource: https://rummagene.com/

Genes (153):
TMSB4X, STUB1, TSPYL5, CTNNA1, ALDH3A1, BAMBI, GATA5, MMP7, RNF223, PITRM1, AP3D1, ADGRE1, FGFBP1, ARRDC4, PLAU, RACK1, GPAM, NRIP3, TUBA1B, NAA10, FGFR4, SLPI, B3GNT7, KLF6, F2R,
TPBGL, NONO, CTSB, BAG3, INHBA, UGT1A6, POLR2B, SNAI1, MRGPRF, SRRM2, LRRC38, SDF2L1, HBEGF, AP2M1, ELOVL2, CACNG4, NCALD, CEP95, SRRM3, NREP, EEF1D, ADAMTS15, NECTIN4, ADAMTS2, EMP3,
NR4A1, SFN, MANF, PSMD2, SFRP1, STON2, WNT3A, JMJD8, PHYH, VAV3, HACD4, CAPNS1, ANKRD1, MAGEC2, H1-0, PAQR8, PRSS33, AREG, DDX39B, ARF1, DUSP5, EPDR1, RPP25, LDOC1, PCDH20,
ATF3, PDGFB, FGFRL1, DEDD2, ENHO, LPAR1, AFAP1L2, IL22RA1, PHGDH, MGAT4B, SPINT1, ALG3, COL5A1, NES, PRR15, HOOK2, PRRG4, NPEPPS, PHETA2, LDHA, HMOX1, FAU, EFNB2, SUSD2, TOP2A,
ST14, ODAD3, OXCT1, EDN1, NOS1, TUBA4A, IL1R2, RBP7, NKX2-8, UBR4, HSPA1A, EPHA7, CALR, CRYZL1, CALHM3, LIMK1, TACSTD2, BIRC3, SERPINE2, FLT3LG, LRRN4, PTGDS, CD180, P4HB, HSPA1B,
CCL26, GJA1, PSAT1, MB21D2, TUT1, NCOA7, EN2, COL4A2, ARFRP1, BMP4, QPCT, TUBB4A, DNAJB1, RGS2, CERS4, TAF3, HCN2, EIF4G2, DCHS1, TENT5B, CITED4, MSX1, LRRC4B, ASB2, ZFAND2A,
MRNIP, DMBT1, SYT12

Gene list: PMC4905481-oncotarget-07-11397-s003.xlsx-CtBP1 KD-Unnamed 2 AR
Study: PMC4905481
